Organism: Drosophila melanogaster
Source: FlyBase phenotype annotations (phenotypic class, or the anatomical structure affected)

Genes whose perturbation gives this phenotype (12):
- fand (fandango): fand<k04221> PMID:9927461
- zwi: zwi<unspecified>
- l(2)46CFn (lethal (2) 46CFn): l(2)46CFn<19-22> PMID:11810242
- mew (multiple edematous wings): mew<M6> PMID:10090729
- rols (rolling pebbles): rols<unspecified> PMID:11748142
- if (inflated): if<B4> PMID:10090729
- phtm (phantom): phtm<E7> PMID:15350618
- Nmt (N-myristoyl transferase): Nmt<j1C7> PMID:11139338
- l(2)46Cj (lethal (2) 46Cj): l(2)46Cj<20-10> PMID:11810242
- pan (pangolin): pan<IA5> PMID:10659782
- tak (takahe): tak<V42> PMID:9755209; tak<V27> PMID:9755209
- insc (inscuteable): insc<A3.hs.Tag:FLAG> PMID:10212148; insc<A2-A4.hs.Tag:FLAG> PMID:10212148; insc<NLS.hs.Tag:FLAG> PMID:10212148; 1 more

Further genes annotated to more specific terms (120):
- Inx2 (Innexin 2)
- drm (drumstick)
- sgl (sugarless)
- N (Notch)
- dsh (dishevelled)
- Ggamma1 (G protein gamma subunit 1)
- Gbeta13F (G protein beta subunit 13F)
- sfl (sulfateless)
- shot (short stop)
- tnc (tenectin)
- retn (retained)
- Kr (Kruppel)
- vnd (ventral nervous system defective)
- esc (extra sexcombs)
- thr (three rows)
- pnt (pointed)
- Stat92E (Signal-transducer and activator of transcription protein at 92E)
- Myo31DF (Myosin 31DF)
- e(y)3 (enhancer of yellow 3)
- Hakai (hakai)
- stmA (stambha A)
- rib (ribbon)
- mbc (myoblast city)
- tin (tinman)
- vari (varicose)
- gbb (glass bottom boat)
- Syx1A (Syntaxin 1A)
- trx (trithorax)
- dic (dicephalic)
- shn (schnurri)
- sna (snail)
- arr (arrow)
- Fas3 (Fasciclin 3)
- wb (wing blister)
- mor (moira)
- tkv (thickveins)
- fng (fringe)
- Mef2 (Myocyte enhancer factor 2)
- shg (shotgun)
- nej (nejire)
- otp (orthopedia)
- dpp (decapentaplegic)
- hop (hopscotch)
- Egfr (Epidermal growth factor receptor)
- opa (odd paired)
- vn (vein)
- Smurf (SMAD specific E3 ubiquitin protein ligase)
- baz (bazooka)
- neur (neuralized)
- sgg (shaggy)
- hh (hedgehog)
- Rbf (Retinoblastoma-family protein)
- mys (myospheroid)
- EcR (Ecdysone receptor)
- LanB2 (Laminin B2)
- mib2 (mind bomb 2)
- lin (lines)
- abd-A (abdominal A)
- Delta (delta)
- La (La autoantigen-like)
- RhoGEF2 (Rho guanine nucleotide exchange factor 2)
- pygo (pygopus)
- wal (walrus)
- emc (extra macrochaetae)
- CycE (Cyclin E)
- smog (smog)
- tor (torso)
- Su(H) (Suppressor of Hairless)
- foi (fear-of-intimacy)
- sax (saxophone)
- fs(1)N (female sterile (1) Nasrat)
- Med (Medea)
- wg (wingless)
- usp (ultraspiracle)
- cta (concertina)
- sqh (spaghetti squash)
- shd (shade)
- Itpr (Inositol 1,4,5,-trisphosphate receptor)
- Cdc42 (Cell division cycle 42)
- SoxN (SoxNeuro)
- sad (shadow)
- rhea (rhea)
- trk (trunk)
- raw (raw)
- zip (zipper)
- CycD (Cyclin D)
- eve (even skipped)
- LanB1 (LanB1)
- lmd (lame duck)
- crb (crumbs)
- inv (invected)
- Antp (Antennapedia)
- spo (spook)
- tll (tailless)
- Pc (Polycomb)
- chic (chickadee)
- fs(2)mel4 (female sterile (2) maternal effect lethal 4)
- Eip75B (Ecdysone-induced protein 75B)
- byn (brachyenteron)
- cnk (connector enhancer of ksr)
- sns (sticks and stones)
- stumps (stumps)
- Rok (Rho kinase)
- hkb (huckebein)
- loco (locomotion defects)
- bowl (brother of odd with entrails limited)
- cv-c (crossveinless c)
- fog (folded gastrulation)
- FoxK (Forkhead box K)
- mam (mastermind)
- slam (slow as molasses)
- Pcl (Polycomblike)
- barr (barren)
- bin (biniou)
- arm (armadillo)
- sls (sallimus)
- twi (twist)
- tsh (teashirt)
- Sec61alpha (Sec61 alpha subunit)
- fkh (fork head)

Phenotype: presumptive embryonic/larval digestive system
The sum of all the structures in the embryo that will develop into the embryonic/larval digestive system.
Identifier: FBbt:00000438
Parent terms: is a presumptive embryonic/larval system
Child terms with annotated genes: stomodeum (10); embryonic foregut (9); embryonic proventriculus (15); embryonic/larval midgut primordium (91); embryonic hindgut (31)
